# decreased susceptibility to kidney reperfusion injury

Organism: Mus musculus (genes given as human orthologs)
Source: Harmonizome dataset MPO Gene-Phenotype Associations
Set type: phenotype
Association: gene-phenotype associations from phenotyping studies of knockout mice
Measurement: association by various assays depending on phenotype

a diminished likelihood or extent of damage to the kidney when the blood supply is restored after a period of ischemia (Mammalian Phenotype Ontology, MP_0004042)

Genes (15):
ADORA3, CCR2, CD300LB, CD44, CX3CR1, IL1R1, MEP1B, MYD88, NOS2, PARP1, SMAD3, THBS1, TLR2, TLR4, WDR83

Link: http://www.informatics.jax.org/searches/Phat.cgi?id=MP:0004042
